Gene set: truncated
Species: Homo sapiens
Database: Harmonizome dataset GeneRIF Biological Term Annotations
Set type: biological term
Association: gene-biological term associations from literature-supported statements describing functions of genes
Measurement: association by literature curation

Genes (412):
FDX1, POU4F3, AKT1, HESX1, TACR1, SNCA, CYP2C9, ITGA2B, SLC5A1, NOTCH1, UBE3A, FAS, HLTF, DGUOK, GHSR, BID, TARDBP, PDLIM7, WAS, STAR, VASH1, TP63, CDH17, SRSF1, F2,
XPA, DNMT3B, SMAD6, MSX1, DMPK, COL25A1, HVCN1, DSG3, SOX9, SPATA13, RHOC, FBXO32, CTNNB1, DUOX2, PPARGC1A, STS, GAD2, CCT5, USP18, TNF, AHR, ARHGEF28, PIGA, FURIN, IRAK4,
PRKAG3, APOB, TRAPPC2, KIF7, PRNP, PRKAA2, TLR2, PML, STUB1, EVC, TPH1, SLC8A1, HLA-B, WT1, RNPS1, ERBB2, TXNRD1, BACE1, CXCL11, BCL2A1, MUC16, FN1, AMELX, HOXA9, ITIH4,
CLN3, RBL2, APOA5, SEMG1, THRSP, IL18RAP, RARB, WNT3, CLEC4M, PLG, GIP, CSF3R, KDM4A, PRDX2, MCM9, GABRG2, ADAM8, CAPN1, ACVR1B, ALB, RXFP2, APOE, FGG, NOS3, TRIM5,
CYP3A4, CRYAB, H2AC20, DOK1, RLN3, TP53, COL17A1, BDNF, MT-CO1, IL18R1, CTSL, CDK2, ANGPTL4, IGFBP5, PKD2, IL3RA, GBF1, GLP1R, SLC16A4, CSNK2A1, GLYCAM1, NXNL1, RUNX1, CLCN5, CLDN7,
PGR, B3GLCT, CCM2, ACTR8, PARN, MYC, PROS1, KCNQ1, UBQLN4, RUNX2, XRCC5, ABCA1, FOXL2, LIMK1, OGG1, TXN, HBA1, DNMT1, TP73, CASR, CCL4, RAF1, P2RX7, RECQL, SMARCA4,
TOP1, LRP5, GHR, CTBP1, KCNH2, ADAMTS13, MAPT, ESR1, VDAC1, PLA2G6, XRCC1, GIPR, CRYBB1, ACKR3, KDM4C, CD34, HLA-G, NEDD4L, ARSB, HTT, OSBPL3, BIRC7, USP2, GNPTG, IGF1,
CXCR4, RPGR, NR3C2, PAFAH1B1, LMNA, IFNA17, GLI3, IL1RAPL1, FASLG, PDGFC, CASK, CD200, NFKB2, BRCA1, AKR1C1, MYBPC3, SFTPC, SLC40A1, TGM2, NOS2, MIR519B, CXCR3, SCN1A, AGER, KRIT1,
PDCD6, CD3D, APOA1, SERPINF1, TREX1, KAT2B, FHL2, EYS, GUCY1B1, ENTPD5, IL6, MYOC, SLC46A1, FSHB, KIF23, SUSD4, CPE, DISC1, BAD, CP, EPRS1, NF2, MFGE8, CDC73, CXCL12,
LHCGR, SCTR, DHX9, PTK2B, RXFP3, LDLRAP1, LHX3, SACK1H, NTRK3, AR, BAP1, CYP26A1, EYA1, MEN1, IRF1, SHMT1, ITGB3, SCT, CCNT1, ERCC6, E4F1, APC, SFTPD, SPINK5, CDH1,
NDEL1, PTEN, EDN1, CSF2RB, CCR1, PRND, DLST, FSHR, MTCH2, SBDS, ABCC5, EVC2, MYH10, RAD51, DSP, PRPF31, NR1H2, INSR, HBEGF, F8, PRKAR1A, RXRA, EGFR, MIR181A1, CDK9,
LAMP2, PTPN6, GABRA4, MMP2, TBX3, CCR3, BAX, CHEK2, HBB, AIFM1, SRC, DMC1, NTRK2, KIT, ABCB1, ERBB3, GBP5, GZMH, VWF, NR0B1, TBC1D4, SALL1, SCN5A, MC4R, TNFRSF10D,
DMP1, MDK, CDH3, CHM, APEX1, MYCN, CAV1, APP, HSF1, GABRB3, CPSF6, NR1H3, GLRA1, CDC6, MPL, CARD8, CLN6, TRIM63, RB1, ATP7B, LATS1, APOBEC3F, NR1H4, NPM2, CXCL10,
INS, UTRN, AAAS, FOXP1, REST, NR1D1, IFNGR1, BAK1, CCN3, IDH1, NHEJ1, DNM1, SOD1, NTNG1, F7, RLN2, NCOA2, CD3E, MICA, KMT2E, HMGA2, NCOR1, OPRM1, XAF1, PRKAB2,
COPZ2, HRAS, CXCR2, FADD, JUN, POLR3B, FCGRT, BRAF, GLRB, MTHFR, DYSF, ADAMTS9, EXT1, YBX1, CFTR, THAP1, CBS, CEBPA, SLC1A2, RXFP1, AFG3L2, AIMP1, CGA, TSG101, PPARA,
CTBP2, CCND1, CEBPB, FOXC2, MECP2, NBN, ATP2A1, TAC1, MTTP, HMOX2, KLRK1, GABRA1, ANPEP, ANXA1, LSM4, CYP2C19, BARD1, SLC26A5, RFC1, POLH, VTN, KCNA5, SERPING1, MTOR, AVP,
BRCA2, SRSF3, TFPI, TKFC, TMPRSS6, TERT, CCNE1, GJA1, SIRPA, MSR1, CLNS1A, PRRT2
